Organism: Homo sapiens
Source: miEAA, miRPathDB Reactome mature

microRNAs (33):
- hsa-miR-1178-3p
- hsa-miR-1200
- hsa-miR-1276
- hsa-miR-200b-3p
- hsa-miR-200c-3p
- hsa-miR-3173-3p
- hsa-miR-361-5p
- hsa-miR-378a-3p
- hsa-miR-4260
- hsa-miR-4261
- hsa-miR-429
- hsa-miR-4300
- hsa-miR-4324
- hsa-miR-450a-2-3p
- hsa-miR-4720-5p
- hsa-miR-4799-3p
- hsa-miR-487a-3p
- hsa-miR-544b
- hsa-miR-550a-3p
- hsa-miR-5572
- hsa-miR-5588-5p
- hsa-miR-5591-5p
- hsa-miR-583
- hsa-miR-626
- hsa-miR-6726-5p
- hsa-miR-6786-3p
- hsa-miR-6876-3p
- hsa-miR-6891-5p
- hsa-miR-9-3p
- hsa-miR-920
- hsa-miR-96-3p
- hsa-miR-99a-3p
- hsa-miR-99b-3p

microRNA set: RHO GTPases Activate WASPs and WAVEs
